# Il10

Organism: Mus musculus
Source: miEAA, miRTarBase mature

microRNAs (3):
mmu-let-7e-5p, mmu-miR-466l-3p, mmu-miR-27a-3p
